# animal gross anatomical part developmental process

Organism: Homo sapiens
Source: Gene Ontology annotations
Aspect: biological process
Further genes annotated only to more specific terms: 3364
Evidence codes: IEA electronic annotation

A developmental process whose specific outcome is the progression of a gross anatomical part of an animal over time from an initial condition to a later condition.

Genes annotated directly: involved in, IEA (102):
CDC42, DLL3, MMP14, CCN2, APAF1, ANGPT2, HAND2, BSG, LAMC1, ACTL6A, EGR3, CHRD, CD44, ITGB8, LRP4, ITGA4, SALL2, COL6A1, GATA3, POMK, CCNO, JAM3, SIM1, VTN, IHH,
SMAD4, COL18A1, NOTCH4, PRMT1, DMBT1, LEPR, CNMD, MOSMO, CLEC3A, RAB23, LHX1, SOX2, BMPER, LAMA2, CLEC3B, IFRD1, ATOH1, MEST, HINFP, MET, FZD5, EGF, RASA1, ADGRB3, ANGPT4,
FOXF1, HOXB13, COL19A1, COL12A1, EYS, JAK2, CCN3, FOXF2, KIF26A, DCT, CARMIL2, CUL3, ATOH7, FOXC1, WNT8A, KIF26B, VCAN, ITGB2, ITGA3, TDP2, PCDH12, INHA, GATA1, GDF5, CLMP,
LMO4, KLHL12, DLX6, DDR1, ITGB5, IGSF3, ITGAX, VAX2, IGFBP7, DAND5, TIE1, JARID2, ITGB4, PALS1, ZBTB7B, HOXD13, MIA3, RIPK4, ITGAM, GATA2, HOXB3, EPHB1, AFDN, SIM2, PSPN,
NEURL1, FBXW7

Identifier: GO:0160108
Parent terms: is a anatomical structure development
Child terms with annotated genes: skeletal system development (309); ovarian follicle development (35); blood vessel development (312); urogenital system development (28); blastocyst development (20); maternal placenta development (19); hair follicle development (32); vasculature development (329); lymph vessel development (19); lens development in camera-type eye (48); immune system development (97); trabecular meshwork development (2); endocardium development (9); heart valve development (67); cardiac chamber development (112); cardiac septum development (71); brainstem development (6); neural retina development (48); ectoderm development (11); nervous system development (1735); central nervous system development (726); ventral midline development (3); peripheral nervous system development (55); endoderm development (53); posterior midgut development (1); mesoderm development (64); epidermis development (238); embryo development ending in birth or egg hatching (245); spinal cord development (55); dorsal spinal cord development (7); ventral spinal cord development (18); diencephalon development (42); telencephalon development (176); subthalamus development (1); ammon gyrus development (1); dentate gyrus development (10); pallium development (121); subpallium development (12); rhombomere development (1); pons development (4); cerebellum development (61); medulla oblongata development (3); ventricular system development (9); fourth ventricle development (1); lateral ventricle development (6); nerve development (59); third ventricle development (3); cerebellar molecular layer development (2); cerebellar Purkinje cell layer development (15); cerebellar granular layer development (11); cerebellar cortex development (31); medullary reticular formation development (1); striatum development (12); limbic system development (68); amygdala development (1); hippocampus development (50); mammillary body development (1); orbitofrontal cortex development (2); olfactory bulb development (20); preganglionic parasympathetic fiber development (11)
